microRNA set: PCDHA6
Species: Homo sapiens
Database: miEAA, NPInter mature

microRNAs (12):
hsa-miR-1182 hsa-miR-1293 hsa-miR-1322 hsa-miR-141-3p hsa-miR-200a-3p hsa-miR-2117 hsa-miR-331-3p hsa-miR-374b-3p hsa-miR-4312 hsa-miR-4327 hsa-miR-651-5p hsa-miR-876-3p
